Factor: CEBPB (CCAAT enhancer binding protein beta) (part 8 of 13)
Species: Homo sapiens
Database: GTRD 20.06
Method: at least one ChIP-seq meta-cluster of the factor in the promoter, -1000 to +100 bp from the transcription start site

Bound genes, continued:
GABBR1, GABBR2, GABPA, GABPB1, GABPB2, GABRA1, GABRA2, GABRA3, GABRA4, GABRA6, GABRA6-AS1, GABRB3, GABRE, GABRG3, GABRP, GABRR3, GACAT2, GAD1, GAD3P, GADD45A, GADD45B, GADD45G, GADD45GIP1, GADL1, GAK,
GAL3ST1, GAL3ST2, GALC, GALE, GALK1, GALK2, GALM, GALNS, GALNT1, GALNT10, GALNT11, GALNT12, GALNT13, GALNT14, GALNT15, GALNT16, GALNT17, GALNT18, GALNT18-AS1, GALNT2, GALNT3, GALNT4, GALNT5, GALNT6, GALNT7,
GALNT7-DT, GALNT8, GALNT9, GALNTL5, GALNTL6, GALR2, GALT, GAMT, GAN, GANAB, GANC, GAP43, GAPDH, GAPDHP16, GAPDHP36, GAPDHP46, GAPDHP51, GAPDHP55, GAPDHP57, GAPDHP58, GAPDHP74, GAPDHP77, GAPDHS, GAPLINC, GAPT,
GAPVD1, GAR1, GAR1-DT, GAREM1, GAREM2, GARIN1B, GARIN2, GARIN3P1, GARIN4, GARIN5A, GARIN5B, GARNL3, GARRE1, GARS1, GART, GAS1, GAS1RR, GAS2, GAS2L1, GAS2L2, GAS2L3, GAS5, GAS6, GAS6-DT, GAS7,
GASK1B, GASK1B-AS1, GAST, GATA1, GATA2, GATA3, GATA3-AS1, GATA4, GATAD1, GATAD2A, GATAD2B, GATB, GATC, GATD1, GATM, GBA1, GBA1LP, GBA2, GBA3, GBE1, GBF1, GBP1, GBP1P1, GBP2, GBP3,
GBP4, GBP5, GBP7, GBX2, GC, GCA, GCC1, GCC2, GCC2-AS1, GCDH, GCFC2, GCG, GCGR, GCH1, GCHFR, GCK, GCKR, GCLC, GCLM, GCM1, GCN1, GCNA, GCNAP1, GCNT1, GCNT1P3,
GCNT2, GCNT2P1, GCNT3, GCNT7, GCOM1, GCSAM, GCSAML, GCSH, GDA, GDAP2, GDE1, GDF11, GDF15, GDF5, GDF9, GDI1, GDI2, GDPD1, GDPD3, GDPD4, GDPD5, GDPGP1, GEM, GEMIN2, GEMIN4,
GEMIN5, GEMIN6, GEMIN7, GEMIN8, GEN1, GET1, GET1P1, GET3, GET4, GFAP, GFER, GFI1, GFI1B, GFM1, GFM2, GFOD1, GFOD2, GFOD3P, GFPT1, GFPT2, GFRA1, GFUS, GGA1, GGA2, GGA3,
GGACT, GGCT, GGCTP1, GGCX, GGH, GGNBP2, GGPS1, GGT1, GGT5, GGT6, GGT7, GH1, GHDC, GHET1, GHITM, GHR, GHRH, GHRHR, GHRL, GHRLOS, GID4, GID8, GIGYF2, GIHCG, GIMAP1,
GIMAP1-GIMAP5, GIMAP2, GIMAP4, GIMAP5, GIMAP6, GIMAP7, GIMAP8, GIN1, GINM1, GINS1, GINS2, GINS3, GINS4, GIPC1, GIPC2, GIPR, GIRGL, GIT1, GIT2, GJA1, GJA10, GJA3, GJA5, GJA9, GJB2,
GJB3, GJB6, GJB7, GJC1, GJE1, GK, GK5, GKAP1, GKN2, GLA, GLB1, GLB1L, GLB1L2, GLB1L3, GLCCI1, GLCE, GLDC, GLDN, GLE1, GLG1, GLI1, GLI2, GLI3, GLI4, GLIDR,
GLIPR1, GLIPR1L1, GLIPR1L2, GLIS1, GLIS2, GLIS2-AS1, GLIS3, GLMN, GLO1, GLOD4, GLP2R, GLRA1, GLRA3, GLRB, GLRX, GLRX2, GLRX3, GLRX5, GLRX5P3, GLS, GLS2, GLT6D1, GLT8D1, GLT8D2, GLTC1,
GLTP, GLTPD2, GLUD1, GLUD1P2, GLUD1P3, GLUL, GLULP4, GLYAT, GLYATL1, GLYATL1B, GLYATL1P1, GLYATL2, GLYATL3, GLYCTK, GLYR1, GM2A, GMCL1, GMCL1P2, GMDS, GMDS-DT, GMEB1, GMEB2, GMFB, GMFG, GMIP,
GMNN, GMPPA, GMPPB, GMPR, GMPR2, GMPS, GMPSP1, GNA11, GNA12, GNA13, GNA15-DT, GNAI1, GNAI2, GNAI2P2, GNAI3, GNAL, GNAO1, GNAQ, GNAS, GNAT1, GNAT2, GNAT3, GNAZ, GNB1, GNB1-DT,
GNB1L, GNB2, GNB4, GNB5, GNE, GNG10, GNG11, GNG12-AS1, GNG2, GNG3, GNG4, GNG5, GNG7, GNGT1, GNGT2, GNL1, GNL2, GNL3, GNL3L, GNL3LP1, GNLY, GNPAT, GNPDA1, GNPDA2, GNPNAT1,
GNPTAB, GNPTG, GNRHR2, GNS, GOLGA1, GOLGA2, GOLGA2P11, GOLGA3, GOLGA4, GOLGA4-AS1, GOLGA5, GOLGA6L2, GOLGA7, GOLGA7B, GOLGA7B-DT, GOLGA8A, GOLGA8B, GOLGA8M, GOLGB1, GOLIM4, GOLM1, GOLM2, GOLPH3, GOLPH3L, GOLT1A,
GOLT1B, GON4L, GON7, GOPC, GORAB, GORAB-AS1, GORASP1, GORASP2, GOSR1, GOSR2, GOT1, GOT1-DT, GOT1L1, GOT2, GOT2P1, GP2, GP6, GPA33, GPALPP1, GPAM, GPANK1, GPAT2P2, GPAT3, GPAT4, GPATCH1,
GPATCH11, GPATCH2, GPATCH2L, GPATCH3, GPATCH4, GPATCH8, GPBAR1, GPBP1, GPBP1L1, GPC1, GPC2, GPC5, GPC5-AS1, GPC6, GPCPD1, GPD1, GPD1L, GPD2, GPER1, GPHB5, GPHN, GPHRA, GPHRB, GPI, GPLD1,
GPM6A, GPM6A-AS1, GPM6B, GPN1, GPN2, GPN2-AS1, GPN3, GPNMB, GPR107, GPR108, GPR132, GPR137, GPR137B, GPR137C, GPR141, GPR143, GPR146, GPR148, GPR156, GPR157, GPR15LG, GPR160, GPR161, GPR162, GPR17,
GPR171, GPR176, GPR176-DT, GPR18, GPR180, GPR19, GPR199P, GPR20, GPR21, GPR3, GPR33, GPR34, GPR35, GPR37, GPR37L1, GPR39, GPR42, GPR55, GPR6, GPR62, GPR65, GPR68, GPR75, GPR75-ASB3, GPR78,
GPR82, GPR84, GPR85, GPR87, GPR89P, GPRC5A, GPRC5B, GPRC5C, GPRC5D, GPRC5D-AS1, GPRIN1, GPRIN3, GPS1, GPS2, GPS2P1, GPSM1, GPSM2, GPSM3, GPT, GPT2, GPX1, GPX2, GPX3, GPX4, GPX5,
GPX6, GPX8, GRAMD1A, GRAMD1B, GRAMD1C, GRAMD2A, GRAMD2B, GRAMD4, GRAMD4P8, GRAP2, GRB10, GRB14, GRB2, GRB7, GREB1, GREB1L, GREB1L-AS1, GREM1-AS1, GREM2, GRHL2, GRHL2-DT, GRHL3, GRHPR, GRIA1, GRIA2,
GRIA3, GRIA4, GRID1-AS2, GRID2, GRIFIN, GRIK1-AS3, GRIK2, GRIK4, GRIK5, GRIN2A, GRIN2B, GRIN3A, GRIN3B, GRINA, GRIP1, GRIP2, GRIPAP1, GRK2, GRK3, GRK3-AS1, GRK4, GRK5, GRK6, GRM1, GRM4,
GRM5, GRM5-AS1, GRM7, GRM7-AS2, GRM7-AS3, GRM8, GRM8-AS1, GRN, GRPEL1, GRPEL2, GRPR, GRSF1, GRTP1, GRWD1, GRXCR1, GRXCR2, GS1-204I12.4, GS1-24F4.2, GS1-279B7.1, GS1-600G8.3, GSAP, GSDMB, GSDMC, GSDMD, GSDME,
GSE1, GSEC, GSG1, GSK3A, GSK3B, GSK3B-DT, GSKIP, GSN, GSN-AS1, GSPT1, GSPT2, GSR, GSS, GSTA1, GSTA12P, GSTA2, GSTA4, GSTA5, GSTA6P, GSTCD, GSTCD-AS1, GSTK1, GSTM2, GSTM3, GSTM3P1,
GSTM4, GSTO1, GSTO2, GSTO3P, GSTP1, GSTZ1, GSX2, GTF2A1, GTF2A1-AS1, GTF2A2, GTF2B, GTF2E1, GTF2E2, GTF2F1, GTF2F2, GTF2F2P2, GTF2H1, GTF2H2C, GTF2H3, GTF2H4, GTF2H5, GTF2I, GTF2I-AS1, GTF2IP1, GTF2IP11,
GTF2IP12, GTF2IP15, GTF2IP22, GTF2IP4, GTF2IP9, GTF2IRD1, GTF2IRD1P1, GTF2IRD2B, GTF3A, GTF3AP2, GTF3C1, GTF3C2, GTF3C2-AS2, GTF3C3, GTF3C4, GTF3C5, GTF3C6, GTF3C6P1, GTPBP1, GTPBP2, GTPBP3, GTPBP4, GTPBP6, GTPBP8, GTSE1,
GTSE1-DT, GTSF1, GTSF1L, GUCA1A, GUCA1B, GUCD1, GUCY1A2, GUCY1B1, GUCY1B2, GUCY2C, GUCY2D, GUF1, GUK1, GULP1, GUSB, GUSBP1, GUSBP11, GUSBP2, GUSBP5, GVINP1, GVQW3, GXYLT1, GXYLT2, GYG1, GYG1P1,
GYG2P2, GYPA, GYPB, GYPC, GYPE, GYS1, GYS2, GZF1, GZMA, GZMB, GZMK, GZMM, GZMOP, H1-0, H1-1, H1-10, H1-2, H1-3, H1-4, H1-5, H1-6, H1-7, H1-8, H1-9P, H2AC10P,
H2AC11, H2AC12, H2AC13, H2AC14, H2AC15, H2AC16, H2AC17, H2AC20, H2AC21, H2AC25, H2AC4, H2AC6, H2AC7, H2AC8, H2AC9P, H2ACP1, H2AJ, H2AL3, H2AX, H2AZ1, H2AZ2, H2AZ2-DT, H2AZP7, H2BC10, H2BC11,
H2BC12, H2BC13, H2BC14, H2BC15, H2BC16P, H2BC17, H2BC18, H2BC20P, H2BC21, H2BC26, H2BC27P, H2BC2P, H2BC3, H2BC4, H2BC5, H2BC6, H2BC7, H2BC8, H2BC9, H2BP3, H2BW1, H3-3A, H3-3B, H3-4, H3C1,
H3C10, H3C11, H3C12, H3C13, H3C4, H3C6, H3C7, H3C8, H3C9P, H3P1, H3P11, H3P13, H3P3, H3P32, H3P33, H3P34, H3P41, H3P46, H3P7, H3P9, H4C1, H4C11, H4C12, H4C13, H4C16,
H4C2, H4C3, H4C4, H4C5, H4C6, H4C7, H4C8, H4C9, H6PD, HAAO, HABP2, HABP4, HACD1, HACD2, HACD3, HACE1, HACL1, HACL2, HADH, HADHA, HADHB, HADHBP1, HAFML, HAGH, HAGHL,
HAGLR, HAL, HAMP, HAO1, HAO2, HAO2-IT1, HAP1, HAPLN1, HAPLN3, HAPSTR1, HARBI1, HARS1, HARS2, HAS1, HAS2, HAS2-AS1, HAS3, HASPIN, HAT1, HAUS1, HAUS2, HAUS3, HAUS4, HAUS5, HAUS5-DT,
HAUS6, HAUS7, HAUS8, HAVCR1, HAVCR1P1, HAVCR1P2, HAVCR2, HAX1, HBB, HBE1, HBEGF, HBG1, HBG2, HBM, HBP1, HBS1L, HBZ, HCAR1, HCAR2, HCAR3, HCCAT5, HCCS, HCFC1, HCFC1R1, HCFC2,
HCG11, HCG15, HCG18, HCG20, HCG25, HCG27, HCG9, HCK, HCLS1, HCN1, HCN3, HCP5, HCRTR1, HCRTR2, HCST, HDAC1, HDAC10, HDAC11, HDAC11-AS1, HDAC1P2, HDAC2, HDAC3, HDAC4, HDAC4-AS1, HDAC5,
HDAC6, HDAC7, HDAC8, HDAC9, HDC, HDDC2, HDDC3, HDGF, HDGFL1, HDGFL2, HDGFL3, HDHD2, HDHD3, HDHD5, HDHD5-AS1, HDIP1, HDLBP, HDX, HEATR1, HEATR3, HEATR4, HEATR5A, HEATR5A-DT, HEATR5B, HEATR6,
HEBP1, HEBP2, HECA, HECTD1, HECTD2, HECTD3, HECTD4, HECW1, HECW1-IT1, HECW2, HECW2-AS1, HEG1, HEIH, HELB, HELLS, HELQ, HELZ, HELZ2, HEMGN, HEMK1, HEMK2, HENMT1, HEPACAM2, HEPH, HEPHL1,
HEPN1, HERC1, HERC2, HERC3, HERC4, HERC5, HERC6, HERPUD1, HERPUD2, HERPUD2-AS1, HES1, HES4, HES5, HES6, HES7, HESX1, HEXA, HEXA-AS1, HEXB, HEXD, HEXIM1, HEXIM2, HEXIM2-AS2, HEY1, HEY2,
HEY2-AS1, HEYL, HFE, HFM1, HGD, HGF, HGFAC, HGH1, HGS, HGSNAT, HHAT, HHEX, HHIP, HHIPL2, HHLA1, HHLA2, HIBADH, HIBCH, HIC1, HIC2, HIF1A, HIF1A-AS3, HIF1AN, HIF1AP1, HIF3A,
HIGD1A, HIGD1AP6, HIGD1AP8, HIGD2A, HIGD2AP1, HIGD2B, HIKESHI, HILPDA, HILPDA-AS1, HINFP, HINT1, HINT2, HINT3, HIP1, HIP1R, HIPK1, HIPK1-AS1, HIPK2, HIPK3, HIRA, HIRAP1, HIRIP3, HISLA, HIST1H3B, HIST1H3C,
HIST2H2BB, HIVEP1, HIVEP2, HIVEP3, HJURP, HJV, HK1, HK2, HK2-DT, HK3, HKDC1, HLA-A, HLA-B, HLA-C, HLA-DMA, HLA-DMB, HLA-DOA, HLA-DOB, HLA-DPA1, HLA-DPB1, HLA-DPB2, HLA-DQA1, HLA-DQB1, HLA-DQB2, HLA-DRA,
HLA-DRB1, HLA-DRB5, HLA-DRB6, HLA-E, HLA-F, HLA-F-AS1, HLA-G, HLA-J, HLA-K, HLA-L, HLA-V, HLCS, HLCS-AS1, HLF, HLFP1, HLMR1, HLTF, HLTF-AS1, HLX, HM13, HM13-AS1, HM13-IT1, HMBOX1, HMBS, HMCES,
HMCN1, HMCN2, HMG20A, HMG20B, HMGA1, HMGA2, HMGA2-AS1, HMGB1, HMGB1P13, HMGB1P17, HMGB1P19, HMGB1P39, HMGB1P44, HMGB1P46, HMGB1P50, HMGB2, HMGB3, HMGB3P10, HMGB3P14, HMGB3P15, HMGB3P16, HMGB3P18, HMGB3P22, HMGB3P6, HMGB4,
HMGCL, HMGCLL1, HMGCR, HMGCS1, HMGCS2, HMGN1, HMGN1P12, HMGN1P13, HMGN1P14, HMGN1P15, HMGN1P17, HMGN1P19, HMGN1P31, HMGN1P32, HMGN1P33, HMGN2, HMGN2P22, HMGN2P26, HMGN3, HMGN3-AS1, HMGN4, HMGN5, HMGXB3, HMGXB4, HMMR,
HMOX1, HMOX2, HMSD, HMX2, HMX3, HNF1A-AS1, HNF1B, HNF4A, HNF4A-AS1, HNF4G, HNMT, HNRNPA0, HNRNPA1, HNRNPA1L2, HNRNPA1P21, HNRNPA1P23, HNRNPA1P42, HNRNPA1P45, HNRNPA1P49, HNRNPA1P57, HNRNPA1P70, HNRNPA2B1, HNRNPA3, HNRNPA3P11, HNRNPA3P15,
HNRNPA3P2, HNRNPA3P7, HNRNPAB, HNRNPC, HNRNPCP10, HNRNPCP8, HNRNPD, HNRNPDL, HNRNPDP2, HNRNPF, HNRNPH1, HNRNPH1P1, HNRNPH2, HNRNPH3, HNRNPK, HNRNPKP4, HNRNPL, HNRNPLL, HNRNPM, HNRNPMP1, HNRNPMP2, HNRNPR, HNRNPU, HNRNPUL1, HNRNPUL2,
HNRNPUL2-BSCL2, HOATZ, HOGA1, HOMER1, HOMER2, HOMER3, HOMEZ, HOOK1, HOOK2, HOOK3, HOPX, HORMAD1, HORMAD1P1, HORMAD2, HORMAD2-AS1, HOTAIR, HOTAIRM1, HOXA-AS3, HOXA1, HOXA10, HOXA10-HOXA9, HOXA11, HOXA11-AS, HOXA13, HOXA3,
HOXA4, HOXA5, HOXA6, HOXA9, HOXB-AS1, HOXB-AS4, HOXB3, HOXB4, HOXB5, HOXB6, HOXB7, HOXB8, HOXB9, HOXC-AS1, HOXC10, HOXC11, HOXC12, HOXC13, HOXC13-AS, HOXC4, HOXC5, HOXC6, HOXC8, HOXC9, HOXD11,
HOXD3, HOXD4, HOXD8, HOXD9, HP, HP1BP3, HPCAL1, HPCAL4, HPD, HPDL, HPF1, HPGD, HPGDS, HPN, HPR, HPS1, HPS3, HPS4, HPS5, HPS6, HPSE, HPSE2, HPX, HPYR1, HR,
HRAS, HRAT17, HRC, HRCT1, HRG, HRGP1, HRGP2, HRH1, HRH2, HRH4, HRK, HRNR, HROB, HS1BP3, HS1BP3-IT1, HS2ST1, HS3ST1, HS3ST2, HS3ST3A1, HS3ST3B1, HS6ST1, HS6ST2, HS6ST3, hsa-mir-423, HSBP1,
HSBP1L1, HSCB, HSD11B1, HSD11B1-AS1, HSD11B1L, HSD11B2, HSD17B1, HSD17B1-AS1, HSD17B10, HSD17B11, HSD17B12, HSD17B14, HSD17B1P1, HSD17B2, HSD17B3, HSD17B3-AS1, HSD17B4, HSD17B6, HSD17B7, HSD17B7P2, HSD3B1, HSD3B2, HSD3B7, HSD3BP2, HSD52,
HSDL1, HSDL2, HSF1, HSF2, HSF2BP, HSF4, HSFY3P, HSH2D, HSP90AA1, HSP90AA6P, HSP90AB1, HSP90AB3P, HSP90AB5P, HSP90B1, HSPA12A, HSPA13, HSPA14, HSPA1B, HSPA2, HSPA2-AS1, HSPA4, HSPA4L, HSPA5, HSPA5-DT, HSPA6,
HSPA8, HSPA8P13, HSPA8P15, HSPA8P17, HSPA8P3, HSPA8P8, HSPA9, HSPB1, HSPB2, HSPB2-C11orf52, HSPB3, HSPB6, HSPB7, HSPB8, HSPB9, HSPBAP1, HSPBP1, HSPD1, HSPE1, HSPE1-MOB4, HSPE1P1, HSPE1P26, HSPE1P27, HSPE1P28, HSPG2,
HSPH1, HTATIP2, HTATSF1, HTD2, HTN1, HTN3, HTR1A, HTR1D, HTR1F, HTR2A, HTR3A, HTR3B, HTR3D, HTR3E, HTR4, HTR5A, HTR6, HTR7, HTR7P1, HTRA2, HTRA4, HTT, HUS1, HUWE1, HVCN1,
HYAL1, HYAL2, HYAL3, HYAL4, HYCC1, HYCC2, HYDIN, HYI, HYI-AS1, HYKK, HYLS1, HYMAI, HYOU1, HYPK, IAH1, IAPP, IARS1, IARS2, IARS2P1, IBA57, IBA57-DT, IBSP, IBTK, ICA1, ICA1L,
ICAM1, ICAM2, ICAM3, ICAM4, ICAM5, ICE1, ICE2, ICE2P2, ICMT, ICMT-DT, ID1, ID2, ID2-AS1, ID3, IDE, IDH1, IDH1-AS1, IDH2, IDH3A, IDH3B, IDI1, IDNK, IDO1, IDO2, IDS,
IDUA, IER2, IER3, IER3IP1, IER5, IER5L, IFFO1, IFFO2, IFI16, IFI27, IFI27L1, IFI30, IFI35, IFI44, IFI44L, IFI6, IFIH1, IFIT1, IFIT2, IFIT3, IFIT5, IFITM1, IFITM2, IFITM3, IFNA1,
IFNA14, IFNA20P, IFNA21, IFNA4, IFNA5, IFNA6, IFNA8, IFNAR1, IFNAR2, IFNAR2-IL10RB, IFNB1, IFNGR1, IFNGR2, IFNK, IFNLR1, IFNW1, IFNWP19, IFRD1, IFRD2, IFT122, IFT140, IFT172, IFT20, IFT22, IFT25,
IFT27, IFT38, IFT43, IFT46, IFT52, IFT54, IFT56, IFT57, IFT70A, IFT74, IFT74-AS1, IFT80, IFT81, IFT88, IFTAP, IGBP1, IGBP1C, IGDCC3, IGDCC4, IGF1, IGF1R, IGF2BP1, IGF2BP2, IGF2BP2-AS1, IGF2BP3,
IGF2R, IGFBP1, IGFBP2, IGFBP3, IGFBP4, IGFBP5, IGFBP6, IGFBP7, IGFBP7-AS1, IGFL2, IGFL2-AS1, IGFL3, IGFL4, IGFLR1, IGHD3-16, IGHD5-12, IGHJ3P, IGHJ5, IGHJ6, IGHMBP2, IGHV1-18, IGHV1-2, IGHV1-3, IGHV1-58, IGHV2-26,
IGHV2-5, IGHV3-11, IGHV3-15, IGHV3-20, IGHV3-21, IGHV3-22, IGHV3-23, IGHV3-25, IGHV3-35, IGHV3-36, IGHV3-37, IGHV3-41, IGHV3-42, IGHV3-48, IGHV3-49, IGHV3-52, IGHV3-53, IGHV3-57, IGHV3-6, IGHV3-60, IGHV3-62, IGHV3-64, IGHV3-66, IGHV3-69-1, IGHV3-7,
IGHV3-71, IGHV3-72, IGHV3-74, IGHV3-75, IGHV3-79, IGHV4-28, IGHV4-34, IGHV4-59, IGHV7-27, IGHV7-34-1, IGHV7-56, IGHV7-81, IGHVII-22-1, IGHVII-33-1, IGHVII-44-2, IGHVII-60-1, IGHVIII-2-1, IGHVIII-38-1, IGHVIII-5-1, IGHVIII-5-2, IGKC, IGKJ1, IGKJ2, IGKV1-5, IGKV1-6,
IGKV1D-17, IGKV1D-37, IGKV1D-43, IGKV2-4, IGKV4-1, IGLC5, IGLJCOR18, IGLV1-40, IGLV1-47, IGLV1-51, IGLV10-54, IGLV11-55, IGLV2-23, IGLV2-33, IGLV2-8, IGLV3-10, IGLV3-16, IGLV3-19, IGLV3-21, IGLV3-22, IGLV3-32, IGLV3-9, IGLV4-69, IGLV6-57, IGLV9-49,
IGLVI-70, IGLVIV-53, IGLVVII-41-1, IGSF1, IGSF10, IGSF11, IGSF21, IGSF3, IGSF6, IGSF8, IGSF9, IGSF9B, IK, IKBIP, IKBKB, IKBKB-DT, IKBKE, IKBKG, IKZF1, IKZF2, IKZF3, IKZF4, IKZF5, IL10, IL10RA,
IL10RB, IL11, IL11RA, IL12A, IL12A-AS1, IL12B, IL12RB1, IL12RB2, IL13, IL13RA1, IL13RA2, IL15, IL15RA, IL16, IL17B, IL17D, IL17F, IL17RA, IL17RB, IL17RC, IL17RD, IL17RE, IL18, IL18R1, IL18RAP,
IL19, IL1A, IL1B, IL1R1, IL1R1-AS1, IL1R2, IL1RAP, IL1RAPL1, IL1RN, IL2, IL20, IL20RB, IL21-AS1, IL21R, IL22, IL22RA1, IL22RA2, IL23A, IL23R, IL25, IL26, IL27, IL2RA, IL2RB, IL2RG,
IL31RA, IL32, IL33R, IL34, IL36A, IL36R, IL38, IL3RA, IL4, IL40, IL4I1, IL4R, IL5, IL5RA, IL6, IL6-AS1, IL6R, IL6R-AS1, IL6ST, IL6ST-DT, IL7, IL7R, IL9RP5, ILDR2, ILF2,
ILF3, ILF3-DT, ILK, ILKAP, ILRUN, ILRUN-AS1, IMMP1L, IMMP2L, IMMT, IMP3, IMP4, IMPA1, IMPA2, IMPACT, IMPDH1, IMPDH2, INAFM1, INAVA, INCENP, INF2, ING1, ING2, ING3, ING4, ING5,
INGX, INHA, INHBA, INHBA-AS1, INHBC, INHBE, INIP, INKA1, INKA2, INO80, INO80B, INO80B-WBP1, INO80C, INO80D, INO80E, INPP1, INPP4A, INPP4B, INPP5A, INPP5B, INPP5D, INPP5E, INPP5F, INPP5J, INPP5K,
INPPL1, INSC, INSIG1, INSIG1-DT, INSIG2, INSL4, INSL6, INSR, INSYN2A, INTS1, INTS10, INTS11, INTS12, INTS13, INTS14, INTS15, INTS2, INTS3, INTS4, INTS5, INTS6, INTS6-AS1, INTS7, INTS8, INTS9,
INTU, INVS, IP6K1, IP6K2, IPCEF1, IPMK, IPO11, IPO13, IPO4, IPO5, IPO7, IPO8, IPO8P1, IPO9, IPO9-AS1, IPPK, IQANK1, IQCA1-AS1, IQCB1, IQCC, IQCE, IQCF1, IQCF2, IQCF3, IQCF5-AS1,
IQCH, IQCH-AS1, IQCJ, IQCK, IQCK-AS1, IQCM, IQCN, IQGAP1, IQGAP2, IQGAP2-AS1, IQGAP3, IQSEC1, IQSEC2, IQSEC3, IQSEC3P3, IQUB, IRAG1, IRAG1-AS1, IRAG2, IRAK1, IRAK1BP1, IRAK3, IRAK4, IREB2, IRF1,
IRF2, IRF2-DT, IRF2BP1, IRF2BP2, IRF2BPL, IRF3, IRF5, IRF5P1, IRF6, IRF7, IRF8, IRF9, IRGC, IRGM, IRGQ, IRS1, IRS2, IRX1, IRX2, IRX3, IRX5, IRX6, ISCA1, ISCA2, ISCU,
ISG15, ISG20, ISG20L2, ISL1, ISL1-DT, ISL2, ISLR, ISLR2, ISM1, ISM2, ISOC1, ISOC2, IST1, ISY1, ISY1-RAB43, ISYNA1, ITCH, ITFG1, ITFG2, ITFG2-AS1, ITGA1, ITGA11, ITGA2, ITGA2-AS1, ITGA2B,
ITGA3, ITGA4, ITGA5, ITGA6, ITGA7, ITGA8, ITGA9, ITGA9-AS1, ITGAE, ITGAL, ITGAM, ITGAV, ITGAX, ITGB1, ITGB1-DT, ITGB1BP1, ITGB1BP2, ITGB2, ITGB2-AS1, ITGB3, ITGB3BP, ITGB4, ITGB5, ITGB6, ITGB7,
ITGB8, ITGB8-AS1, ITGBL1, ITIH1, ITIH2, ITIH3, ITIH4, ITIH5, ITK, ITLN1, ITLN2, ITM2A, ITM2B, ITM2C, ITPK1, ITPKA, ITPKB, ITPKB-IT1, ITPKC, ITPR1, ITPR1-DT, ITPR2, ITPR3, ITPRID1, ITPRID2,
ITPRIP, ITPRIPL2, ITSN1, ITSN2, IVD, IVL, IVNS1ABP, IWS1, IYD, IZUMO4, JADE1, JADE2, JADE3, JAG1, JAGN1, JAK1, JAK2, JAK3, JAKMIP1-DT, JAKMIP2, JAKMIP2-AS1, JAM2, JAML, JARID2, JARID2-AS1,
JAZF1, JCAD, JCHAIN, JDP2, JKAMP, JKAMPP1, JMJD1C, JMJD1C-AS1, JMJD4, JMJD6, JMJD7, JMJD7-PLA2G4B, JMJD8, JMY, JOSD1, JOSD2, JPH2, JPH4, JPT1, JPT2, JPX, JRK, JSRP1, JTB, JUN,
JUNB, JUND, JUP, KAAG1, KALRN, KANK1, KANK1-AS1, KANK2, KANK3, KANK4, KANSL1, KANSL1-AS1, KANSL1L, KANSL2, KANSL3, KARS1, KASH5, KAT14, KAT2A, KAT2B, KAT5, KAT6A, KAT6B, KAT7, KAT8,
KATNA1, KATNAL1, KATNAL2, KATNB1, KATNBL1, KATNBL1P1, KATNBL1P5, KATNIP, KAZALD1, KAZALD1-DT, KAZN, KBTBD11, KBTBD11-AS1, KBTBD11-OT1, KBTBD12, KBTBD2, KBTBD3, KBTBD4, KBTBD6, KBTBD6-DT, KBTBD7, KBTBD8, KC6, KCMF1, KCNA1,
KCNAB1, KCNAB1-AS1, KCNAB2, KCNB1, KCNC2, KCNC3, KCNC4, KCNC4-DT, KCND2, KCNE1, KCNE2, KCNE3, KCNE5, KCNF1, KCNH1, KCNH2, KCNH3, KCNH4, KCNH5, KCNH6, KCNH7, KCNH7-AS1, KCNH8, KCNIP1, KCNIP1-OT1,
KCNIP2, KCNIP2-AS1, KCNIP3, KCNIP4, KCNIP4-IT1, KCNJ1, KCNJ10, KCNJ11, KCNJ15, KCNJ16, KCNJ2, KCNJ2-AS1, KCNJ3, KCNJ5-AS1, KCNK1, KCNK10, KCNK12, KCNK16, KCNK17, KCNK2, KCNK3, KCNK4, KCNK5, KCNMA1, KCNMA1-AS1,
KCNMB1, KCNMB2, KCNMB3, KCNN2, KCNN3, KCNN4, KCNQ1, KCNQ1OT1, KCNQ2, KCNQ3, KCNQ4, KCNQ5, KCNQ5-IT1, KCNS1, KCNS3, KCNT2, KCNU1, KCP, KCTD1, KCTD10, KCTD10P1, KCTD11, KCTD12, KCTD13, KCTD14,
KCTD15, KCTD16, KCTD17, KCTD18, KCTD2, KCTD20, KCTD21, KCTD21-AS1, KCTD3, KCTD4, KCTD5, KCTD6, KCTD7, KCTD8, KCTD9, KDELR1, KDELR2, KDELR3, KDF1, KDM1A, KDM1B, KDM2A, KDM2B, KDM3A, KDM3B,
KDM4A, KDM4B, KDM4C, KDM4D, KDM4F, KDM5A, KDM5B, KDM5C, KDM5D, KDM6A, KDM6B, KDM7A, KDM7A-DT, KDM8, KDR, KDSR, KDSR-DT, KEAP1, KEL, KF456478.1, KGD4, KHDC1-AS1, KHDC1L, KHDC4, KHDRBS1,
KHDRBS2-OT1, KHDRBS3, KHK, KHNYN, KHSRP, KHSRPP1, KIAA0040, KIAA0087, KIAA0232, KIAA0319, KIAA0319L, KIAA0408, KIAA0513, KIAA0586, KIAA0753, KIAA0825, KIAA0930, KIAA1143, KIAA1191, KIAA1191P2, KIAA1217, KIAA1328, KIAA1328P1, KIAA1549, KIAA1549L,
KIAA1586, KIAA1671, KIAA1671-AS1, KIAA1755, KIAA1958, KIAA2012, KIAA2013, KIAA2013P1, KICS2, KIDINS220, KIF11, KIF12, KIF13A, KIF13B, KIF14, KIF15, KIF16B, KIF17, KIF18A, KIF18B, KIF1A, KIF1B, KIF20A, KIF20B, KIF21A,
KIF22, KIF23, KIF23-AS1, KIF24, KIF25, KIF26B, KIF26B-AS1, KIF27, KIF2A, KIF2B, KIF2C, KIF3A, KIF3B, KIF3C, KIF4A, KIF5B, KIF5C, KIF6, KIF7, KIF9, KIFAP3, KIFBP, KIFC1, KIFC2, KIFC3,
KILH, KIN, KIR2DL1, KIR2DP1, KIR2DS4, KIR3DL1, KIR3DL3, KIR3DP1, KIR3DX1, KIRREL1, KIRREL2, KIRREL3, KIRREL3-AS3, KISS1, KIT, KITLG, KIZ, KLB, KLC1, KLC2, KLC4, KLF10, KLF11, KLF13, KLF15,
KLF16, KLF17P2, KLF2, KLF2-DT, KLF3, KLF4, KLF5, KLF6, KLF7, KLF9, KLHDC1, KLHDC10, KLHDC2, KLHDC3, KLHDC4, KLHDC7A, KLHDC7B-DT, KLHDC8B, KLHDC9, KLHL10, KLHL12, KLHL13, KLHL14, KLHL17, KLHL18,
KLHL2, KLHL20, KLHL21, KLHL22, KLHL24, KLHL25, KLHL25P1, KLHL26, KLHL27, KLHL28, KLHL3, KLHL31, KLHL32, KLHL33, KLHL36, KLHL38, KLHL4, KLHL40, KLHL41, KLHL42, KLHL5, KLHL6, KLHL6-AS1, KLHL7, KLHL8,
KLHL9, KLK1, KLK10, KLK11, KLK12, KLK15, KLK2, KLK3, KLK6, KLK8, KLKP1, KLLN, KLRC1, KLRC2, KLRD1, KLRF2, KLRG1, KLRG2, KLRK1, KLRK1-AS1, KMO, KMT2A, KMT2B, KMT2C, KMT2D,
KMT2E, KMT5A, KMT5AP2, KMT5B, KMT5C, KNG1, KNL1, KNOP1, KNSTRN, KNTC1, KPNA1, KPNA2, KPNA2P1, KPNA3, KPNA4, KPNA5, KPNA6, KPNA7, KPNB1, KPNB1-DT, KPRP, KPTN, KRABD1, KRABD2, KRABD3,
KRABD4, KRABD5, KRAS, KRCC1, KREMEN1, KREMEN2, KRI1, KRIT1, KRR1, KRT10, KRT10-AS1, KRT12, KRT16, KRT17, KRT18, KRT18P1, KRT18P2, KRT18P21, KRT18P27, KRT18P28, KRT18P29, KRT18P36, KRT18P37, KRT18P39, KRT18P4,
KRT18P59, KRT18P60, KRT18P61, KRT18P63, KRT18P64, KRT18P66, KRT18P67, KRT19, KRT19P2, KRT19P6, KRT222, KRT23, KRT25, KRT27, KRT34, KRT36, KRT38, KRT4, KRT40, KRT42P, KRT5, KRT6A, KRT6B, KRT6C, KRT7,
KRT7-AS, KRT73, KRT75, KRT78, KRT79, KRT8, KRT80, KRT81, KRT87P, KRT8P10, KRT8P11, KRT8P14, KRT8P3, KRT8P31, KRT8P32, KRT8P37, KRT8P47, KRT8P5, KRT8P50, KRT8P52, KRTAP1-5, KRTAP10-11, KRTAP10-9, KRTAP12-3, KRTAP13-4,
KRTAP13-5P, KRTAP15-1, KRTAP19-2, KRTAP19-3, KRTAP19-4, KRTAP19-5, KRTAP19-6, KRTAP19-7, KRTAP19-9P, KRTAP2-3, KRTAP2-4, KRTAP20-1, KRTAP20-4, KRTAP21-1, KRTAP21-2, KRTAP21-4P, KRTAP22-1, KRTAP23-1, KRTAP25-1, KRTAP26-1, KRTAP27-1, KRTAP29-1, KRTAP3-1, KRTAP3-2, KRTAP3-3,
KRTAP4-2, KRTAP4-3, KRTAP4-5, KRTAP4-6, KRTAP5-11, KRTAP5-14P, KRTAP5-3, KRTAP5-9, KRTAP5-AS1, KRTAP6-1, KRTAP7-1, KRTAP8-1, KRTAP9-10P, KRTAP9-2, KRTAP9-6, KRTAP9-7, KRTAP9-9, KRTCAP2, KRTCAP3, KRTDAP, KSR1, KSR2, KTI12, KTN1, KTN1-AS1,
KU-MEL-3, KXD1, KY, KYAT1, KYAT3, KYNU, L1CAM, L1TD1, L29074.1, L2HGDH, L3HYPDH, L3MBTL1, L3MBTL2, L3MBTL3, L3MBTL4, L3MBTL4-AS1, LACC1, LACRT, LACTB, LACTB2, LACTB2-AS1, LACTBL1, LAD1, LAG3, LAGE3,
LAIR1, LAIR2, LAMA1, LAMA2, LAMA3, LAMA4, LAMA5, LAMB1, LAMB2, LAMB3, LAMB4, LAMC1, LAMC1-AS1, LAMC2, LAMC3, LAMP1, LAMP2, LAMP3, LAMP5, LAMP5-AS1, LAMTOR1, LAMTOR2, LAMTOR3, LAMTOR4, LAMTOR5,
LAMTOR5-AS1, LANCL1, LANCL2, LAP3, LAP3P1, LAP3P2, LAPTM4A, LAPTM4B, LAPTM5, LARGE-AS1, LARGE1, LARGE1-AS1, LARP1, LARP1B, LARP1BP2, LARP1BP3, LARP4, LARP4B, LARP7, LARP7P1, LARP7P2, LARP7P4, LARS1, LARS2, LAS1L,
LASP1, LAT, LAT2, LATS1, LATS2, LAX1, LAYN, LBH, LBHD1, LBP, LBR, LBX2, LBX2-AS1, LCA5, LCA5L, LCAT, LCDR, LCE1E, LCE2A, LCE2C, LCE2D, LCE3D, LCE3E, LCE6A, LCEP1,
LCIIAR, LCK, LCLAT1, LCMT1, LCMT1-AS1, LCMT2, LCN12, LCN15, LCN2, LCN8, LCNL1, LCOR, LCORL, LCP1, LCP2, LCT, LCT-AS1, LDAF1, LDAH, LDB1, LDB2, LDB3, LDC1P, LDHA, LDHAL6A,
LDHB, LDHBP3, LDHC, LDLR, LDLRAD2, LDLRAD3, LDLRAD4, LDLRAD4-AS1, LDLRAD4-AS3, LDLRAP1, LDOC1, LEAP2, LECT2, LEF1, LEF1-AS1, LEFTY1, LEFTY3P, LEKR1, LEMD1, LEMD2, LEMD3, LENG1, LENG8, LENG8-AS1, LENG9,
LEO1, LEP, LEPR, LEPROT, LEPROTL1, LERFS, LETM1, LETM1P1, LETM2, LETMD1, LFNG, LGALS1, LGALS12, LGALS2, LGALS3, LGALS3BP, LGALS4, LGALS8, LGALS8-AS1, LGALS9, LGALSL, LGI1, LGI4, LGMN, LGR4,
LGR4-AS1, LGR5, LGR6, LGSN, LHFPL2, LHFPL3-AS1, LHFPL5, LHFPL6, LHPP, LHX1, LHX2, LHX4, LHX6, LHX8, LIAS, LIF, LIFR, LIFR-AS1, LIG1, LIG3, LIG4, LILRA1, LILRA2, LILRA5, LILRB1,
LILRB2, LILRB4, LILRP2, LIMA1, LIMCH1, LIMD1, LIMD2, LIME1, LIMK1, LIMK2, LIMS1, LIMS1-AS1, LIMS2, LIN28B, LIN28B-AS1, LIN37, LIN52, LIN54, LIN7A, LIN7B, LIN7C, LIN9, LINC-PINT, LINC00112, LINC00113,
LINC00114, LINC00158, LINC00160, LINC00161, LINC00163, LINC00173, LINC00174, LINC00184, LINC00189, LINC00200, LINC00208, LINC00210, LINC00216, LINC00222, LINC00229, LINC00240, LINC00242, LINC00243, LINC00244, LINC00251, LINC00254, LINC00261, LINC00272, LINC00278, LINC00283,
LINC00293, LINC00297, LINC00303, LINC00307, LINC00308, LINC00310, LINC00316, LINC00317, LINC00323, LINC00324, LINC00326, LINC00327, LINC00330, LINC00336, LINC00339, LINC00343, LINC00347, LINC00348, LINC00351, LINC00365, LINC00374, LINC00379, LINC00383, LINC00385, LINC00397,
LINC00410, LINC00415, LINC00426, LINC00427, LINC00452, LINC00457, LINC00458, LINC00459, LINC00460, LINC00466, LINC00467, LINC00469, LINC00471, LINC00472, LINC00473, LINC00477, LINC00479, LINC00484, LINC00486, LINC00488, LINC00491, LINC00492, LINC00494, LINC00499, LINC00504,
LINC00506, LINC00507, LINC00513, LINC00515, LINC00517, LINC00523, LINC00525, LINC00528, LINC00533, LINC00536, LINC00539, LINC00540, LINC00543, LINC00547, LINC00559, LINC00560, LINC00561, LINC00562, LINC00563, LINC00570, LINC00571, LINC00572, LINC00578, LINC00583, LINC00589,
LINC00592, LINC00601, LINC00604, LINC00607, LINC00612, LINC00613, LINC00615, LINC00616, LINC00619, LINC00620, LINC00622, LINC00629, LINC00632, LINC00635, LINC00636, LINC00640, LINC00641, LINC00642, LINC00645, LINC00648, LINC00652, LINC00654, LINC00656, LINC00662, LINC00664,
LINC00665, LINC00667, LINC00676, LINC00680, LINC00685, LINC00687, LINC00689, LINC00692, LINC00698, LINC00703, LINC00705, LINC00706, LINC00707, LINC00708, LINC00838, LINC00845, LINC00847, LINC00853, LINC00856, LINC00857, LINC00858, LINC00861, LINC00862, LINC00863, LINC00868,
LINC00869, LINC00870, LINC00871, LINC00877, LINC00880, LINC00881, LINC00885, LINC00886, LINC00896, LINC00898, LINC00901, LINC00906, LINC00907, LINC00908, LINC00910, LINC00917, LINC00919, LINC00921, LINC00922, LINC00924, LINC00926, LINC00928, LINC00933, LINC00940, LINC00941,
LINC00943, LINC00951, LINC00957, LINC00958, LINC00960, LINC00964, LINC00967, LINC00968, LINC00970, LINC00971, LINC00972, LINC00973, LINC00974, LINC00987, LINC00993, LINC00996, LINC01003, LINC01005, LINC01007, LINC01010, LINC01011, LINC01012, LINC01013, LINC01014, LINC01020,
LINC01028, LINC01029, LINC01031, LINC01038, LINC01040, LINC01047, LINC01048, LINC01053, LINC01056, LINC01068, LINC01072, LINC01074, LINC01082, LINC01089, LINC01090, LINC01091, LINC01093, LINC01095, LINC01097, LINC01098, LINC01101, LINC01102, LINC01107, LINC01109, LINC01111,
LINC01116, LINC01117, LINC01121, LINC01124, LINC01126, LINC01128, LINC01132, LINC01133, LINC01134, LINC01140, LINC01142, LINC01143, LINC01144, LINC01145, LINC01148, LINC01149, LINC01152, LINC01159, LINC01162, LINC01163, LINC01164, LINC01169, LINC01176, LINC01180, LINC01191,
LINC01192, LINC01195, LINC01198, LINC01203, LINC01204, LINC01206, LINC01209, LINC01210, LINC01214, LINC01215, LINC01216, LINC01217, LINC01224, LINC01227, LINC01228, LINC01229, LINC01235, LINC01239, LINC01252, LINC01255, LINC01256, LINC01258, LINC01259, LINC01260, LINC01262,
LINC01264, LINC01270, LINC01271, LINC01273, LINC01275, LINC01276, LINC01278, LINC01280, LINC01281, LINC01283, LINC01285, LINC01287, LINC01291, LINC01293, LINC01300, LINC01303, LINC01305, LINC01307, LINC01315, LINC01318, LINC01322, LINC01333, LINC01339, LINC01347, LINC01348,
LINC01350, LINC01352, LINC01353, LINC01354, LINC01356, LINC01359, LINC01360, LINC01361, LINC01362, LINC01363, LINC01365, LINC01366, LINC01370, LINC01375, LINC01376, LINC01386, LINC01392, LINC01393, LINC01397, LINC01398, LINC01399, LINC01402, LINC01409, LINC01410, LINC01411,
LINC01416, LINC01426, LINC01427, LINC01431, LINC01433, LINC01435, LINC01436, LINC01444, LINC01446, LINC01449, LINC01450, LINC01455, LINC01465, LINC01470, LINC01471, LINC01474, LINC01480, LINC01483, LINC01484, LINC01485, LINC01486, LINC01492, LINC01495, LINC01497, LINC01499,
LINC01500, LINC01501, LINC01503, LINC01504, LINC01505, LINC01506, LINC01508, LINC01511, LINC01513, LINC01519, LINC01524, LINC01526, LINC01531, LINC01535, LINC01537, LINC01538, LINC01547, LINC01549, LINC01550, LINC01551, LINC01553, LINC01555, LINC01558, LINC01559, LINC01564,
LINC01566, LINC01567, LINC01569, LINC01572, LINC01581, LINC01583, LINC01584, LINC01585, LINC01586, LINC01589, LINC01592, LINC01600, LINC01603, LINC01605, LINC01606, LINC01607, LINC01609, LINC01611, LINC01612, LINC01619, LINC01623, LINC01625, LINC01628, LINC01629, LINC01630,
LINC01634, LINC01635, LINC01637, LINC01641, LINC01646, LINC01649, LINC01653, LINC01664, LINC01667, LINC01671, LINC01676, LINC01679, LINC01680, LINC01684, LINC01686, LINC01687, LINC01695, LINC01697, LINC01699, LINC01703, LINC01704, LINC01707, LINC01708, LINC01709, LINC01716
